Organism: Homo sapiens
Source: Human Phenotype Ontology gene annotations

Genes with this phenotype in their diseases (3):
- BRD4 (bromodomain containing 4): NUT midline carcinoma (ORPHA:443167, occasional)
- CDKN2A (cyclin dependent kinase inhibitor 2A): melanoma-pancreatic cancer syndrome (OMIM:606719)
- NUTM1 (NUT midline carcinoma family member 1): NUT midline carcinoma (ORPHA:443167, occasional)

Phenotype: Pancreatic squamous cell carcinoma
A subtype of ductal pancreatic carcinoma that is thought to originate from squamous metaplasia of pancreatic ductal epithelium.
Identifier: HP:0012142
Synonyms: Squamous cell carcinoma of the pancreas
Parent terms: is a Neoplasm of the pancreas
